Relations of Homo sapiens YJU2B in curated interaction databases, through Pathway Commons

YJU2B interacts with AQR (BioGRID) [PMID 33961781]; BCAS2 (BioGRID) [PMID 33961781]; BTN2A1 (HPRD) [PMID 16189514]; CDC40 (BioGRID) [PMID 33961781]; CLP1 (IntAct/BioGRID) [PMID 32296183]; CRNKL1 (BioGRID) [PMID 33961781]; CWF19L1 (BioGRID) [PMID 33961781]; CWF19L2 (BioGRID) [PMID 33961781]; DCAF10 (BioGRID) [PMID 33961781]; EEF1A1 (IntAct/BioGRID/HPRD) [PMID 16169070]; EFHC1 (IntAct/BioGRID) [PMID 32296183]; EPN3 (BioGRID) [PMID 33961781]; ESS2 (BioGRID) [PMID 33961781]; GCFC2 (BioGRID) [PMID 33961781]; GPX1 (BioGRID) [PMID 33961781]; H1-5 (IntAct/BioGRID) [PMID 30021884]; HECTD3 (IntAct/BioGRID) [PMID 26186194, 28514442, 33961781]; HSF2BP (IntAct/BioGRID) [PMID 32296183]; JUP (IntAct/BioGRID) [PMID 22365833]; KCTD10 (BioGRID) [PMID 33961781]; KDM8 (IntAct/BioGRID) [PMID 26186194, 28514442, 33961781]; KLHL21 (BioGRID) [PMID 33961781]; KLHL8 (BioGRID) [PMID 33961781]; NINL (IntAct/BioGRID) [PMID 16189514]; OGT (BioGRID) [PMID 32994395].
YJU2B interacts with PPIE (BioGRID) [PMID 33961781]; PPP1R9B (BioGRID) [PMID 33961781]; PPP2R2D (IntAct/BioGRID) [PMID 26186194, 28514442, 33961781]; PRPF19 (BioGRID) [PMID 33961781]; RBM22 (BioGRID) [PMID 33961781]; RCCD1 (IntAct/BioGRID) [PMID 28514442, 33961781]; RIOX2 (BioGRID) [PMID 26186194, 33961781]; SEPHS1 (BioGRID) [PMID 26186194]; SMARCD1 (IntAct/BioGRID) [PMID 32296183]; SOX2 (BioGRID) [PMID 34732716]; SYF2 (BioGRID) [PMID 33961781]; TFIP11 (BioGRID) [PMID 33961781]; TRAF2 (IntAct/BioGRID/HPRD) [PMID 16189514, 31515488]; TRIM55 (BioGRID) [PMID 31391242]; TRIM63 (BioGRID) [PMID 31391242]; TSSK3 (IntAct/BioGRID) [PMID 32296183]; UBR1 (IntAct/BioGRID) [PMID 26186194, 28514442, 33961781]; UBR2 (IntAct/BioGRID) [PMID 28514442, 33961781]; XAB2 (BioGRID) [PMID 33961781]; ZBTB16 (IntAct/BioGRID/HPRD) [PMID 16169070]; ZFP3 (IntAct/BioGRID) [PMID 32296183]; ZKSCAN8 (BioGRID) [PMID 33961781]; ZNF12 (BioGRID) [PMID 33961781]; ZNF165 (IntAct/BioGRID/HPRD) [PMID 16189514, 31515488, 32296183]; ZNF17 (IntAct/BioGRID) [PMID 32296183].
YJU2B interacts with ZNF24 (IntAct/BioGRID/HPRD) [PMID 16189514, 31515488, 32296183]; ZNF250 (IntAct/BioGRID) [PMID 32296183]; ZNF3 (IntAct/BioGRID) [PMID 32296183]; ZNF329 (IntAct/BioGRID) [PMID 32296183]; ZNF35 (IntAct/BioGRID) [PMID 32296183]; ZNF572 (IntAct/BioGRID) [PMID 25416956, 32296183]; ZNF629 (IntAct/BioGRID) [PMID 32296183]; ZNF774 (IntAct/BioGRID) [PMID 32296183]; ZNF79 (IntAct/BioGRID) [PMID 32296183]; ZNF835 (IntAct/BioGRID) [PMID 32296183]; ZSCAN23 (IntAct/BioGRID) [PMID 32296183]; ZZEF1 (IntAct/BioGRID) [PMID 26186194, 28514442, 33961781].